Organism: Homo sapiens
Source: Enrichr library lncHUB lncRNA Co-Expression
Set type: genes whose expression correlates most with the named gene across public RNA-seq samples
Resource: https://amp.pharm.mssm.edu/lnchub/

Genes (100):
- TMEM132A (transmembrane protein 132A)
- RNF122 (ring finger protein 122)
- SOX4 (SRY-box transcription factor 4)
- EMX2 (empty spiracles homeobox 2)
- EFNA4 (ephrin A4)
- HDAC2 (histone deacetylase 2)
- CHRNB3 (cholinergic receptor nicotinic beta 3 subunit)
- SPRY3 (sprouty RTK signaling antagonist 3)
- NONO (non-POU domain containing octamer binding)
- H3-3A (H3.3 histone A)
- SP8 (Sp8 transcription factor)
- TP53 (tumor protein p53)
- WDR82 (WD repeat domain 82)
- GSC2 (goosecoid homeobox 2)
- ARHGEF19 (Rho guanine nucleotide exchange factor 19)
- FBN2 (fibrillin 2)
- HOXB6 (homeobox B6)
- MFAP2 (microfibril associated protein 2)
- NCALD (neurocalcin delta)
- TMEFF1 (transmembrane protein with EGF like and two follistatin like domains 1)
- TLE1 (TLE family member 1, transcriptional corepressor)
- PIMREG (PICALM interacting mitotic regulator)
- ELP3 (elongator acetyltransferase complex subunit 3)
- GPR137C (G protein-coupled receptor 137C)
- DLX5 (distal-less homeobox 5)
- DCTN2 (dynactin subunit 2)
- PIAS3 (protein inhibitor of activated STAT 3)
- NUDT17 (nudix hydrolase 17)
- HOXB5 (homeobox B5)
- COL25A1 (collagen type XXV alpha 1 chain)
- ZIC5 (Zic family zinc finger 5)
- PRAME (PRAME nuclear receptor transcriptional regulator)
- DLX6 (distal-less homeobox 6)
- SOX17 (SRY-box transcription factor 17)
- VAX1 (ventral anterior homeobox 1)
- ZBED8L (ZBED8 like)
- MSI1 (musashi RNA binding protein 1)
- B4GALNT4 (beta-1,4-N-acetyl-galactosaminyltransferase 4)
- WASF1 (WASP family member 1)
- TEAD2 (TEA domain transcription factor 2)
- RBM4 (RNA binding motif protein 4)
- MSX2 (msh homeobox 2)
- CBX2 (chromobox 2)
- TSPAN14 (tetraspanin 14)
- MSX1 (msh homeobox 1)
- CCDC6 (coiled-coil domain containing 6)
- KANK4 (KN motif and ankyrin repeat domains 4)
- PCDH19 (protocadherin 19)
- FZD2 (frizzled class receptor 2)
- TCF7L1 (transcription factor 7 like 1)
- CTNNA2 (catenin alpha 2)
- SMARCA4 (SWI/SNF related BAF chromatin remodeling complex subunit ATPase 4)
- LAPTM4B (lysosomal protein transmembrane 4 beta)
- ZIC2 (Zic family zinc finger 2)
- LHX8 (LIM homeobox 8)
- COL26A1 (collagen type XXVI alpha 1 chain)
- DBN1 (drebrin 1)
- ACSM4 (acyl-CoA synthetase medium chain family member 4)
- SDHAF3 (succinate dehydrogenase complex assembly factor 3)
- GPC2 (glypican 2)
- VANGL2 (VANGL planar cell polarity protein 2)
- KCNH3 (potassium voltage-gated channel subfamily H member 3)
- AVP (arginine vasopressin)
- PRR36 (proline rich 36)
- APOL4 (apolipoprotein L4)
- ILF3 (interleukin enhancer binding factor 3)
- MEX3A (mex-3 RNA binding family member A)
- SBK1 (SH3 domain binding kinase 1)
- MACROH2A2 (macroH2A.2 histone)
- CDH24 (cadherin 24)
- NUDCD1 (NudC domain containing 1)
- MDK (midkine)
- SP9 (Sp9 transcription factor)
- RAP1GDS1 (Rap1 GTPase-GDP dissociation stimulator 1)
- MAP2K6 (mitogen-activated protein kinase kinase 6)
- MECOM (MDS1 and EVI1 complex locus)
- HAPLN3 (hyaluronan and proteoglycan link protein 3)
- HNRNPA0 (heterogeneous nuclear ribonucleoprotein A0)
- PKHD1L1 (PKHD1 like 1)
- TMEM9 (transmembrane protein 9)
- TUBB3 (tubulin beta 3 class III)
- CHD3 (chromodomain helicase DNA binding protein 3)
- MARCKSL1 (MARCKS like 1)
- FZD3 (frizzled class receptor 3)
- TRRAP (transformation/transcription domain associated protein)
- ZIC1 (Zic family zinc finger 1)
- VWDE (von Willebrand factor D and EGF domains)
- PLEKHG4B (pleckstrin homology and RhoGEF domain containing G4B)
- HOXB8 (homeobox B8)
- CA8 (carbonic anhydrase 8 (inactive))
- UBE2E3 (ubiquitin conjugating enzyme E2 E3)
- LMO4 (LIM domain only 4)
- LGR5 (leucine rich repeat containing G protein-coupled receptor 5)
- EMID1 (EMI domain containing 1)
- STXBP6 (syntaxin binding protein 6)
- SSR2 (signal sequence receptor subunit 2)
- KCNK18 (potassium two pore domain channel subfamily K member 18)
- MSANTD3-TMEFF1 (MSANTD3-TMEFF1 readthrough)
- SPATS2 (spermatogenesis associated serine rich 2)
- PDAP1 (PDGFA associated protein 1)

Gene list: DLX6-AS1
